# E2F6 (part 3 of 4)

Organism: Homo sapiens
Source: Harmonizome dataset ENCODE Transcription Factor Targets
Set type: transcription factor
Association: target gene-transcription factor associations by binding of transcription factor near transcription start site of gene
Measurement: transcription factor DNA-binding by ChIP-seq

E2F transcription factor 6. This gene encodes a member of a family of transcription factors that play a crucial role in the control of the cell cycle. The protein encoded by this gene lacks the transactivation and tumor suppressor protein association domains found in other family members, and contains a modular suppression domain that functions in the inhibition of transcription. It interacts in a complex with chromatin modifying factors. There are pseudogenes for this gene on chromosomes 22 and X. Alternative splicing results in multiple transcript variants. [provided by RefSeq, May 2013] (NCBI Entrez Gene Database, 1876)

Genes, continued:
CXXC5, RPS24, SCARA3, CNBP, ELAC2, LRSAM1, KL, FDFT1, SDHAF3, BCAR1, PRECSIT, GRIA1, ARHGEF18, FMR1NB, CALM1, LRRC58, GSR, SARAF, BORCS5, H2AC2P, ELMOD3, PTPN7, AQP11, KCTD2, MOB2,
KDM5B, SETDB1, HMGN4, CENPO, MORN4, SHCBP1, RBM15B, PARM1, ACP7, ITGB3, HCG18, BCKDHB, CCDC121, MIR424, KCNG3, GATA5, MIR4754, DIP2A, PTPN9, FAM219A, PRAME, COL9A2, MOB1B, GLO1, IMPDH2,
LNX2, NBR2, CFAP52, MTMR9, CUL3, LGI2, RAPH1, AVPI1, RPUSD2, AEBP2, MYH7B, SIRT4, POP5, PRPS1, MIR1258, OXGR1, PHLDA1, PYGO2, PTPN13, AFAP1-AS1, PRTG, PARP3, BRMS1L, RUMY1, DCDC1,
S100A4, GBX1, DUS3L, CNNM4, MAN1A1, CFAP58, ANGPTL4, LOC441242, LTA4H, BICDL1, SBNO2, PAXX, MCEE, PRAF2, MIR4665, NEDD8, MEX3A, RANBP2, PAPOLA, LMF2, RAP2A, PLS1, ANKLE2, GNG2, LTAP1,
PTPRN2, CHMP6, SCYL3, OSTF1, IGFBP5, CISD2, POLR3B, NYAP1, PPP3CA, HACD1, GUSB, MTA3, MIR4792, TEKTIP1, PF4, MAP3K11, GOSR2, RUNX3, KCNQ4, CFAP92, RHBDL1, FBLL1, GMFB, CYBA, ATRAID,
NDUFV1, GMPPA, MOGAT1, LOC284023, FIRRM, BANF1, GAS6, ENTR1, SETD6, MCFD2, ELF3, LOC100506368, MRPS18A, CHAF1A, PDGFA, PAGE5, HOXC6, RMND5B, FAAH, HEXA-AS1, FAIM, RUSF1, MIR202, FPGS, ARPC1A,
MIR548AN, GMCL1, MIR1250, EPB42, PSME4, RBBP6, ALG1, CTHRC1, FBN3, LARP4, LOC100128164, S100A6, ARG2, GLI3, HNRNPH2, JMJD7-PLA2G4B, APBB3, C2CD4C, S1PR2, DZIP1L, ASAP2, LRRC26, NAA10, ACAT2, POLR1E,
SCN5A, ZFTRAF1, MID1IP1, CHCHD4, MXD4, CA5B, MIR1207, RAMP2, CR1L, PTN, BCKDHA, PRADC1, NUDT19, COX20, MTNAP1, NUBP1, NFE2L1, FGR, PPTC7, SIAH1, NDRG2, ADD3, DOCK2, ACTRT3, CCNB1IP1,
IL17RA, MLYCD, NEK5, KCNAB2, FOXD3, PEX5, RNF2, MYLIP, DPP4, DYNC1I1, ABHD1, ANKRD16, MAEL, MED7, GTF2H1, KHDRBS2, IGSF3, HS6ST1, HAND1, PRKCI, PODXL, LRIG1, ABHD8, EMC9, HSPA2,
PRDM1, LY6E-DT, ISL2, PHF19, RUNDC1, CD93, FTSJ3, SCN9A, SCUBE3, PAX6-AS1, SAMD13, POLA1, SCCPDH, DCTN6, DNAJC9-AS1, ATRIP, EBPL, H3C7, NOL11, POLR2M, PCGF1, CCSAP, MRPL4, MTFR1L, MTF1,
DRD4, CCNA2, ALG10, LCN10, DCLRE1A, PKDREJ, RASL10B, GLRB, CCDC88A, POLR3D, SDF4, TENT4A, POM121C, ITM2B, KLF4, OPLAH, PPP1R3G, MELTF-AS1, APCDD1, NECAB1, GJB4, ARMC6, MYOF, DNAAF3, EPHB6,
PM20D2, EXOSC8, DHX37, CHST10, PTPRR, ISYNA1, RPL21P28, DEFA6, CEP290, MIR196A1, RTF1, ARL8A, KTN1, ADAM22, LYPD4, MRPL51, SINHCAF, ITPKB, HSD3B7, HSD17B7P2, MUTYH, KRIT1, ARIH2OS, EGR3, ATG13,
DIAPH3, GSTM3, POFUT2, H2AC17, BTRC, MROH8, MAD1L1, CROCC, ABHD11, KIAA1614, CD109, SFT2D1, HIGD1A, F2RL1, CSPP1, RABGGTB, NT5C2, BAIAP2, LINC02908, NR2F2, RASL10A, DMTN, RHOB, ORC4, MTHFD1,
POMT1, DNAJB14, FKBP5, MST1R, RASSF2, GAB1, PRR7, SFN, PLK3, RSPO3, FUNDC2, AMPD3, LRTM2, NTF3, SELPLG, PIPOX, ARNT2, RNASEH2A, MAPK1IP1L, BCL9L, LOC100288842, CCDC138, GPR3, BORCS8, MIR193A,
NKAIN2, PPOX, GPR157, KIF5B, PABIR3, NOP2, B4GALNT2, SASS6, SERGEF, MTAP, CASC3, AMER1, HPS4, DAGLB, LOC642361, HTR2C, ANKDD1A, LINC01565, PKNOX1, PTGR2, INTS4P1, INSM2, POP7, H2AC11, ABI1,
CCT6A3P, QRSL1, CMTM2, BIVM, ADAMTS7, EPB41, EMC2, PTGER3, ADGRG3, BRD3OS, DRG1, PPCDC, PIGP, CYB5A, MCAM, ELMO2, COG5, ENTREP2, STPG3, CAPZA2, SCRN1, CHSY1, NUDT15, HARBI1, PHACTR3,
C9orf163, POM121L4P, EIF2AK1, CEP78, EI24, SASH1, FOXJ2, ATM, LEKR1, POLR2D, PEX2, IDH3G, ASZ1, AVIL, MIR1538, MIR371A, SEMA3C, RTCA, AHSP, GLB1L, DRAP1, SEC31A, MTMR6, HYAL2, HCG25,
RNF187, CCDC148, FOXN4, ERI1, PTX4, ALG2, SDCBP, PPP1CC, PPM1H, AGTPBP1, LY75-CD302, RINT1, DISC1, DCP1B, ALG9, PGR, EEF1AKMT1, MVB12A, MYEOV, LOC399815, RFTN1, LAMP1, ASB7, FXYD6-FXYD2, KHDC1,
CTDSP1, RPL11, HYPK, MFSD1, ARFRP1, ACTL6A, NAP1L4, ABHD3, PXDC1, AKT1, LIMA1, KLF11, RBX1, RFX7, IL12A, PPFIBP2, SERTAD4-AS1, CFAP119, BCL11A, RDX, DIRAS1, EXT2, PSMD6, ANGPTL8, DKK1,
NUP210L, LHX2, EFCAB13, RAB3GAP1, RBM47, MIR19B1, FRS3, PDAP1, IL1RAP, PNMA8A, BUD13, AFTPH, ATG9A, OGDHL, CCDC167, CLBA1, MIR144, CCT2, GADD45G, NFKBIA, ADAMTS1, CCT6A2P, IER3IP1, LOC728613, SAXO4,
MIR1306, ATP8B2, PPIH, BBS4, CFAP206, LOC648987, SEC31B, HSPA9, DUSP15, LOC399715, NFYB, DCP2, SEC24A, CNBD2, CASKIN1, PLPP5, TMEM121B, CPS1, SAP18, RUMY2, GPATCH2, PRKAR2B, PHYHIP, CERS2, MCM7,
SACK1A, DGUOK, RAB3GAP2, HSPB9, FKBP3, PIGZ, LRRC75B, ARHGAP31, SIRT6, SELENOK, CYLD, POP1, KDM6A, DLEU7, OTUD6A, H2AC4, NR1D1, HOXB7, EGFL7, RBM45, ART3, PPIF, NLRP6, ETNPPL, CLPS,
CPT1A, PRKAB2, KCNQ1DN, CD68, ROBO3, PEX11B, MIR3199-2, INO80E, RESF1, CRAMP1, MIR4655, MAP1B, PYROXD1, GBA1, JAK2, SLC66A1LP, KDELR2, MEIG1, ASH2L, RAB3IL1, RNASEH2C, ARMH1, ABAT, CAND1, RIOK3,
CALB1, METTL23, ANKRD9, NGLY1, BOC, CENPL, KLHL2, DYDC2, MATN3, SIX5, JAKMIP1, LSR, GPR85, RIDA, NPBWR1, DSN1, MBD1, FCHO2, PLPPR5, MPPE1, FRA10AC1, NEUROG2, FHL1, ELOVL5, DCBLD2,
PHKA1, AP5S1, CSNK1D, NCOA6, DUSP10, FHL3, ING5, FBLIM1, MBP, H2BC6, PLTP, RTL8B, LINC00221, RBM10, ADGRE5, BMAL2, ARF1, CISD3, MTMR8, CCDC134, ELK4, HNRNPDL, MTIF2, RRAGA, NKX2-8,
OPN3, NPY2R, CYP26C1, P2RX6P, PXMP2, RTEL1, MEGF6, NDUFA13, CAP1, CIBAR1, DNM3, PGP, ARL5B, PYCR1, DTL, PHYH, KRT7, GAREM2, SEC22A, HUS1, NALCN, RAC1, IL4I1, EMBP1, HIRIP3,
GPR161, PDK4, GSC2, LRRC8C, HAUS2, AHSA1, RNF130, LONRF3, ADCK5, MIER2, KIDINS220, APOC2, LOC100506804, RASSF8, ADGRA3, LOC100507250, CEP112, CFAP97, PROM1, GNG3, CEP19, AMZ2P1, CASTOR1, RESP18, HERC4,
CCDC73, RNU4ATAC, ACVR2A, KCTD15, AIRIM, RRP36, IQCB1, ADAMTS9-AS2, ABCC1, H4C2, GAPDH, MCM3AP-AS1, CAMK2G, HOXD9, BACH2, PRKN, ADPRS, GCN1, MRPL41, MIR346, PIP4K2B, PHF11, FLVCR1, HPD, KRTAP10-6,
SERPINE1, FAM53B, KCNA6, POLDIP2, MPDU1, GABRD, GPR148, ODAD1, RMDN3, ZNG1C, MIR3610, PCNT, EPN3, CYP4X1, RCOR3, PRMT3, CHMP5, C9orf43, USF3, NSMAF, ACER2, BNIP3, PIK3R3, DNLZ, IRGM,
DNAJC28, BAGE, EXOC8, MPO, AP2A1, SEPTIN8, PHC2, OSGEPL1, NET1, LURAP1, DMXL2, PIGK, RNF123, CD99P1, INCA1, SHARPIN, DDX5, BMP8B, NOP56, SH3BGR, CLCN7, CCNYL1, MTF2, CUL7, CHAMP1,
NNMT, GTF2IRD2B, H2BW2, EPHA6, NMT2, OCIAD1, PSAP, CEP44, GEMIN2, GJD3, KLK1, DNAH9, PTPN2, GPR108, CXorf58, AMIGO1, MLF1, SCD5, EIF1, CD70, IRX3, GMPS, LRRC71, FBL, ALKAL2,
GDA, LIN37, GAPVD1, LINC00028, BTD, CACNB2, CACNB3, DPF1, MIR611, RHOG, MAEA, ERO1A, GRB2, KAT2B, CFAP69, PNPLA6, NBPF3, FAM167B, FUOM, PEX6, AGFG1, IGF2BP1, ITGB1, EMC8, IER5L,
MAN1B1, HOXD1, PTPN18, BRIP1, CCDC93, DUSP23, BICD1, ASAH1, LOC145783, RAB6B, RPS3A, DDI2, FKBP10, RBIS, PAQR5, KLHDC8B, LDLR, ANKRD6, SIGMAR1, YJU2, GINS4, LINC00652, KRTAP10-2, PICK1, FLJ16779,
CERS5, CRLS1, C4orf46, NSUN7, DNM1, GPN1, PEX16, MIR638, HOOK1, RAX, PGAM2, DROSHA, COMMD2, CA11, CAPRIN2, BAGE2, TENT4B, RAD52, DFFA, PBXIP1, KLF6, MIR10A, PRTFDC1, RBM14, DHPS,
NSD1, L3MBTL3, DCAF7, CTNNA1, ANKRD36, CYP2A13, CCNE2, RNF138, NEFL, PARD6G, H2BC13, DES, PLCXD1, SHPRH, MORC4, KIAA0319L, IFFO2, ADRA1A, BLOC1S4, ASB8, PCDHGA4, GNB5, RERG, KIF3C, KATNIP,
HOXB3, EEF1D, KIAA0753, LINC02870, RGP1, FBXO34, PTAR1, PRELID1, CPEB1, FOXQ1, ALDH1A2, NPM2, NSUN2, OGFOD1, INPP1, RHOC, CHD6, DNMT3A, RRAGB, PLGRKT, MIR3646, FH, CCNI, FEM1B, APOC1P1,
KAT8, PRSS12, ATF2, NUAK2, DMRTC2, PADI4, PRPH, CAPZA1, DCLRE1B, LAMTOR5, MYO1E, CHP1, C9orf78, RPS11, ENTPD7, FUT9, IFNGR2, ADORA1, BCL2, BZW2, MAT2A, CKMT2, PPP6C, SAT1, PRPF8,
HDAC1, AFDN, OTUB2, CCDC6, MFSD2B, CHST14, PLEKHA2, LOC400685, HMCES, PCBP1, HECW2, ANAPC13, FAM167A, ASB13, LOC375196, NFE2, MCCC2, PALS1, NFYC, GINM1, HACE1, DPH3, DHRS3, SCUBE1, MYH10,
SHCBP1L, IL15RA, DUSP22, RABL3, PRKCSH, BEX2, ITM2A, KNCN, ASB1, SET, ACTR3B, HUWE1, PCDH17, MIR4505, KCNQ3, MAN2B2, FHIT, PROB1, HPSE2, RAB4A, CCDC88C, HMGXB4, HMGA2, CDK5RAP2, BMP2K,
LAGE3, MPZL2, CDC42EP3, EME2, LYSMD1, SIRT2, TSLIG2, LOC440117, B3GNT8, COX17, MAP3K15, DHX30, ACYP1, EIF2B3, LYRM4, NRM, GPAA1, MIR124-2, POLR3A, PPP1CB, RNF41, ADCY2, LRAT, NDUFB4, KCND3,
DSEL, RPRD1B, DNAJC13, KCNB2, LINC00029, GTF2IRD2, PDGFD, INTS7, EREG, RPL37, LYRM7, RPS2, SETD3, KLHDC2, LRTOMT, RNF145, RPE, GPR137B, PANK4, KIF20A, STN1, EPHX2, DZIP3, CTNND2, ANKRD52,
FRYL, PQBP1, ACTN4, NKX2-3, SERPINB6, PPA2, PLXNA2, LIMK2, AP3D1, LOC283922, PXT1, MEF2A, ACVR1C, CDC26, BAGE4, CREBL2, RNF170, AOX1, SH3GL1, FARSA, LMTK2, IAH1, CCL25, KLC4, ANO9,
PIGM, H3C2, GPR149, LAMTOR1, FBXL5, DGAT1, CSE1L, PIP5KL1, MIR3193, MAFB, CBX4, ATF1, NCAPD3, EFHC1, SHFL, PITRM1, OSBPL5, AKAP8L, PMM2, EIF2D, MSTO1, PDCD6IP, MGST2, MAP4K2, SC5D,
ANO10, CPXM1, CPQ, MAP2K1, NXN, MIXL1, SHISAL2B, SCAF1, NEU4, MCM6, CCDC61, BBS2, CEBPB, MFSD11, DNMT3B, NIPSNAP1, RNPC3, RNF26, RAB33B, GK5, ADAMTS19, RFX5, PLPPR3, MIR3618, DICER1-AS1,
BMS1, OSCP1, ABCC8, SEC61A2, IRS4, GBGT1, ING4, PNMA2, NR3C2, RPS29, MIR765, H4C5, PIGU, MBD4, RWDD2A, BUB1B, CACNA2D2, LSM12, BUD31, ALX1, CLASP1, MYCNOS, LAP3, NPB, CFAP43,
DHX38, LOC100507634, FOXE3, CDC5L, FZD2, CIART, MON2, CYREN, MDC1, LRRC8C-DT, LMBRD2, H19, IGFLR1, MCTS2, SCARB2, MIR4659B, CYP2S1, DEPDC7, MICU3, MCM3AP, IQGAP1, GNAI2, CDC27, PLCG2, CYP3A5,
PCCB, CYB5R1, CCDC63, GNAS, ADCY8, KCNT2, CDK4, LHX4, ESM1, MED13, CCDC152, ARRDC2, LOC100287042, CTR9, CEP192, HLTF, ATF4, RAB35, CDC23, ABCA17P, CAMK2N1, RBPJL, KCNN2, ARHGAP45, APBA1,
KIN, MSANTD4, IRAK1BP1, BZW1, RAB2A, DYNLT1, ACD, ESF1, LOC401052, SETD9, ALX4, EXOSC7, RGS5, ACTR8, GJC1, MANF, MMAA, OTUB1, RAI1, RPL23AP53, RAB40C, GRM1, AMD1, KATNA1, MEIS3,
HIPK2, AGMAT, P2RX2, GPAT4, NEU1, RND2, ELAPOR2, ATP5MC2, RALGAPA2, KPNA2, CHRNA7, RRP8, BACC1, RHCE, SH3RF2, MITD1, H2BC26, PPP1R13B, EWSR1, PPP4C, MRPL32, MICALL2, MBD5, ASAP3, QRFPR,
HYKK, C11orf58, MIP, PELI2, LTB4R2, MECR, LRRN1, DHRS11, GRN, CLEC2L, KIF23, RPP38-DT, PTGER2, BOLA3-DT, IDH3B, PECR, MZF1, ALKAL1, H2BC12, RACK1, MIR3689D1, RNF32-DT, HSPA6, HSF2BP, MZT2A,
DNAJC1, ENOSF1, DSG2, LOC728819, GPR37L1, INHBB, CDKL5, COL13A1, RPS15A, LDHB, CYB5D1, PPID, ATP6V1B2, MIR4530, SMIM29, PURG, BCL6B, PDPK1, KDM2A, C4orf36, COG8, MAN1C1, PORCN, CCK, BMPR1A,
ASPH, PSMA5, AGAP3, KCNJ11, BEND4, COL24A1, ITFG1, HNRNPA2B1, IFNGR1, RNF13, GRIA2, EXOC5, CCDC117, CMIP, PAICS, MIOX, NPRL2, RPRM, ATP6V0D1, KLC1, SGSH, GATD1, CTBP2, MAD2L1BP, GRB10,
ANKHD1-EIF4EBP3, LMTK3, CNOT4, IFT80, NOC2L, MSX2, RENBP, LRP8, RNF135, C1QTNF12, LRRK1, DLST, SAPCD2, MGC16275, CD96, CCSER2, LARGE2, NT5DC3, MIR4783, SCARNA2, SELENOH, RAB8A, CDON, CERCAM, PI4K2B,
FAM117B, NOP58, HIPK3, BTBD17, PIGG, CSMD2, LACTB2, CNNM3, BLOC1S5, NUDT5, FIP1L1, C8orf44, EPS15, PLSCR1, ANKK1, FBLN7, MAG, SDHAF2, MYOG, METTL2B, GPC5, CFAP298, SLC66A3, ATP5F1B, PAN3,
RANGRF, IQCH, LOC148709, SHISA5, GPR78, PGM3, PSME3, RNF7, DAZAP2, ABTB2, RNF5P1, BRAF, DDX27, CKAP4, LIN9, DNAJC24, ABL2, R3HDM1, PAXBP1-AS1, KNSTRN, KIF5A, HHAT, RBM20, MRPS31, LRRC38,
FBXO6, CAVIN3, ESRP2, PIP4K2A, HERC5, PTGFRN, NPY1R, ERVK13-1, KIAA1586, CYP2R1, KLHDC3, AP1G2, PON2, CAST, DENND6A, PRDM5, ABHD14B, KLF1, MPC2, APAF1, JMJD1C, INO80C, MAF, RIN1, COL2A1,
ISX, PELI3, RECQL, SPOUT1, MED26, RPL23, PLIN5, PLCL1, GSK3B, NAA16, C7orf25, NDUFA11, MRPL54, MRPL28, PCED1A, BMS1P4, XTBD1, PURB, C3orf52, DBI, ROCK1, CYTL1, FNDC3A, LRATD1, MIR4426,
NFIA, DKFZp451B082, MOV10L1, SIM1, NDUFB2, DAP, CCDC180, MIR4281, PDX1, ARMC2, EVL, CBL, KCNA5, HSPA14, PDGFRB, NCBP2, MIR17HG, OAZ2, CDC42EP5, CAPS2, GAB4, GCNA, LRPAP1, LPIN1, DRC10,
KLF14, COL14A1, GDF10, EAPP, NCKAP1, NCK1, HTT-AS, OTUD6B, ARHGAP11A, ARHGAP19-SLIT1, RNF34, EFCAB6, JAG2, ARPC3, FBXO9, NDUFS4, PTER, ARPP19, EXOC3L1, EFNB2, HBA2, SACK1E, DXO, RAB31, ADARB2-AS1,
GTPBP3, PPP1R9A, CFAP20, FBXL2, SEC24C, CDC34, PNISR, LINC00115, SHANK3, FERMT2, PTPN11, FUBP1, LOC90784, MCAT, LOC283335, LRRC20, NBPF1, N4BP2L1, AHSA2P, SAYSD1, GPRC5B, BAZ1A, CABYR, GLE1, CEP97,
LUC7L3, PRKD2, ARL6, LRR1, FAR1, MIR1293, PPFIA1, CEP76, DBNDD2, PIP5K1B, CDK20, MPG, AAMP, GTF2F1, LOC730668, CHKA, MIR4520-2, RHNO1, CHIC2, PARP15, COPG2, DLD, NLRP7, COX8A, HERC1,
HINT2, DOCK8, RPL18A, FNTB, MSRA, GPR88, IRAK4, LOC400927, SBDS, CDC14B, C1orf50, KIR3DL2, MSRB1, ALDH1B1, LOC729970, KCNH6, LRRC14B, AP1B1, HEBP2, SEMA6C, CARD16, RRBP1, PRRT1, RPN2, RPL41,
RAB37, GEMIN5, LTBP2, ESRRA, LOC150776, MRM1, SEC11C, ERCC2, CCDC124, CXCR5, KDM2B, PRDM2, PTTG1IP, SESTD1, EHMT1, GON4L, CCDC43, H2BC17, PTPRD, FADD, ANPEP, CHMP2B, ANAPC15, SENP7, NFIX,
CRACR2B, ARRDC1, ELL, CDKN2B-AS1, AP5M1, NWD2, VPS26C, RNF215, BLOC1S2, SEPHS2, NFXL1, MED25, CDCA7L, RNF208, CFAP53, FBXO24, MIR4658, KCNE5, POR, GANC, AADAT, FBXL16, LRCH4, ESPL1, P3H4,
FBLN2, LOC100507053, BAMBI, PSEN1, LINC01600, GNAO1, ATP13A1, LRRC37A3, CTC1, ATOH8, LOC441601, GTF3C4, FAM120B, IL32, LCA5L, RAB27B, H2AC25, LARGE1, EXOG, PPP1R3F, SPACA9, ACAT1, RUBCN, AKIRIN1, CREB3,
CCDC88B, NCALD, PFDN2, SHLD1, CUZD1, MFSD8, NRAS, PTPRM, PHF14, KPNA6, MIR373, FYCO1, KCNMB4, MIR4453, COMMD1, MPLKIP, C11orf96, MYO1D, LRRC56, GLIS3, DHFR2, IGFBPL1, LOC100499484, FIBCD1, KATNBL1,
PLD1, GALNT18, MOB3B, BBS12, ENTPD6, SLC71A2, PPP4R4, ERLIN1, COX5B, SFT2D3, RPS27L, CXCL2, LNPEP, RBM15, C1orf159, FBXO30, ERCC4, SIDT1, SPRING1, ECHDC1, RNF181, ARHGAP40, ATP5F1D, PSKH2, EEPD1,
MAML3, GFI1, RPL30, INTS3, GRIN2A, CLSTN3, KRT18, NIPAL1, LOC646471, FBXO48, CNTNAP5, MIR3128, APOBEC3C, LSS, PMEPA1, CGGBP1, SDHAF1, CSRNP3, LPCAT1, GARIN5A, GNPAT, ANKEF1, PEX5L, SCAF11, AKAP10,
NCR1, CALCB, DNAH10, CHRNA9, RPH3AL, ACBD5, FNIP1, AASDHPPT, CIAPIN1, MARVELD3, CAPG, ISCU, CNPY2, ALDH2, ANKRD26P1, RRAS, KAT7, PCNP, C11orf52, SCML1, PROK2, IRGQ, JARID2, ATIC, CST11,
ATG12, FXYD4, LRRIQ1, CPAP, MIR3648-1, BRI3, CEP95, SERTAD2, CHD7, MIR4707, PIMREG, MIR375, PBRM1, PRLR, MAPKAPK2, RANBP3, RAD51D, CCDC62, DYNC1LI2, DEFB133, APLP2, GMPPB, MIR4795, DYNLL1, IQCC,
GTF2F2, LOC100506713, SART1, BCL7C, LARS2, ARL17A, KHK, ACTR10, CGN, ESR2, ARL6IP1, NAA30, PTX3, ABHD6, NUCB2, HAX1, ASF1A, AK9, CPPED1, AP5Z1, RNF223, FFAR4, CAMTA2, CCNG1, RUFY1,
LRRC10B, CYB5D2, COL15A1, CUL2, PAX5, C8orf48, HMGB2, PCBP2, CCL24, C19orf48P, MTPN, POMZP3, GAGE10, PLLP, EPHB1, EEF1AKMT2, APPBP2, MIR4716, MAP2K7, PCSK4, CYP4V2, POLR3G, CCDC38, RPP25L, NCAPH,
PLD6, ORMDL1, PPP1R12A, MIR33B, AKAP13, HOATZ, CTU2, H2AC15, FBXO17, ADAM8, BCL7A, GPATCH4, RPS6KA5, MIR135B, LBR, RIN3, PEX13, FZD8, CLEC11A, BRD10, BRSK1, LPCAT3, MIR1281, GPR50, NKTR,
NEFH, PTPA, SEC61A1, ACSL4, DNAJA3, EGR2, MSI2, NUP58, ARPC4-TTLL3, RNPEP, OVCH1, HAMP, ADGRD1, NUMBL, IGSF9B, MMP15, INTS12, RPS12, PIK3IP1, AJUBA, ABCE1, LOC81691, HNRNPF, ARHGAP17, MIMS2,
LOC100507564, LOC389247, EIF3E, CIP2A, PET100, MIGA1, LYPLAL1, OCEL1, FLVCR1-DT, PIBF1, IL11RA, PRSS21, COMMD9, LINC01621, GNG10, TENT5C, JADE1, FA2H, DNAI1, HEXD, DONSON, MRPL45, MIRLET7A3, MIR125B1, CYP2A6,
ETV1, PLEK2, DENND4B, LENG8, LRRC36, MCUB, MIR3917, ATOH7, FLT4, IPO7, DUSP2, MAP4K4, LRRIQ3, MTRNR2L1, LOC100130950, POMP, DMWD, HLX, PABPC1L, EMP2, GAGE5, RASL12, CEND1, MLKL, NPM1,
MIR92B, APBA3, DKKL1, KYAT3, SCAMP2, CCN2, LOC389765, RNF31, CNTLN, HILPDA, HIVEP2, PHKG2, ATP2A1, CSRP1, C11orf71, DIXDC1, FAM20C, POM121, CD58, SLC49A3, LRRC57, PRR13, NKD1, SBF1, SF1,
ANKRD12, RPL13, LSG1, PSMB4, GGCX, STMP1, CNTN5, IGSF8, ANKRD49, ASNS, EXOSC1, FOXD2, ATL2, LPCAT4, GOLGA8A, HOMER2, LPCAT2, ETNK2, HES4, SEC61G, FEZ1, ANO1, DUSP13B, COA7, DUSP9,
AIF1L, NRDC, CNTN4, HAGH, LOC100126784, SDAD1, CHST8, BAIAP2L2, CDIPT, APOLD1, NCSTN, OXCT1, MRS2, HK2, DNAJC5, ANGEL2, FAM43B, ABHD13, CHDH, NRP2, MICU2, RNF166, CLGN, DCTN2, MIR148A,
PLEKHA1, RHOA, FGF5, FAM90A1, GALT, LOC100289361, CA5BP1, MAOB, NHSL3, KLF15, OLA1, ALS2CL, PPM1F, MED9, ANAPC16, LINC00339, DDAH1, GGN, CTSA, ANAPC1, LDHC, RAB5A, OR2A14, ELF4, CSNK2A2,
ENTREP1, MYBL1, FKBP8, LOC100131496, LOC100507194, B2M, RAB34, PDE7A, EBI3, D2HGDH, HID1, RPL36A-HNRNPH2, CD81, C5orf22, AP1M1, MIR1247, IL11, PLXNB3, LRRCC1, ANP32B, METTL1, HEATR3, DCAF6, FERRY3, DNAAF8,
ERCC6, EIF5B, CA2, GDE1, LRFN5, ATAD3B, PSMD4, FKBP11, A4GALT, FAXDC2, KCNK13, BANK1, NEURL4, DAGLA, EHD2, SHOX2, DAPK2, IGDCC3, LY6H, CADPS, C6orf120, ANKRD18DP, CDT1, PRKACA, ATXN7L3,
KCTD18, HOXA13, KDM8, NME2, FADS1, FBXL9P, CLIC4, HOXD13, FTCDNL1, SH2D4B, ATP1B3, LOC644172, ELAVL4, DSC2, SF3B2, LOC284865, OTUD7B, ETV6, C2CD5, LOC339807, KIF15, IFT140, FLII, LSM1, IRX2,
DENND11, AFAP1L2, MYZAP, AIMP2, NKX2-1, HBBP1, EIF3K, SPINDOC, SIRT5, GRIK2, DIRC3, RPL19, B4GALT5, ARHGAP5-AS1, PRPSAP1, NEGR1, HERC3, FAM86B1, ARL1, CWC25, METTL2A, MAGOH, ADAMTS2, ENDOV, LIF,
KMT5A, FOXO1, ROMO1, ADAMTS15, OSBPL7, CMTM3, NR1D2, BNIP3L, RAB3C, KCNS2, RAD9B, MIR3913-2, MNAT1, CPLX3, MTFP1, ANKRD20A2P, NUDT1, CASP3, SAMM50, GMIP, KYNU, PHB1, CDH24, PIGW, ACTB,
CEP85L, NAPSA, NCAM2, C11orf21, NPHP3-AS1, BST1, CENPE, AVL9, FREM2, ELN, KCNS3, METTL5, CDKL2, PPP2R5C, AKTIP, CCDC169-SOHLH2, GABRA2, ENTPD4, CBLN3, MAP3K4, NAV1, PUS10, GNS, SHC2, LOC100134368,
RSRP1, NAPRT, PDSS2, HEXIM2, HAS2, HLCS, HNRNPUL2-BSCL2, FUZ, COMMD4, PTPN3, RPAIN, KBTBD6, PODXL2, HYDIN, CDK6, MIR4429, C2orf76, RP9, RAB18, GHSR, IGFBP6, RPAP1, CNTN1, EGFEM1P, CHRDL1,
FOXA3, DRC3, IDNK, PTK2, KRABD4, INO80B-WBP1, MCL1, LAD1, LOC100132352, LRRC73, PPP2CA, NXPH1, RANBP9, PCDHB2, BBS7, GLUD2, CARTPT, CAMK2N2, HAPLN4, MIR3689D2, PCF11, MIR4257, CCDC18, IFIT5, PCMT1,
PNMA1, MEIS2, CCDC42, LOC284395, LOC113230, EXOSC10, NEK10, CHST11, ENSA, DAPK1, PRPF40B, MYLK, LYPD6, MAGED2, MED12L, ADAM15, CFAP20DC, POGK, NES, C8orf34, CYRIB, RIMOC1, KEAP1, BIRC7, CDK13,
EXOSC9, PLCXD3, PAK1, KIAA1958, PRR14L, MTERF1, EBF3, CIRBP-AS1, CNN1, EFEMP2, MRPL40, HEYL, LDHAL6B, DCUN1D3, ADI1, LGMN, CHEK2P2, DNAJC9, CRMA, LYSMD2, PRC1, LMAN1, DIS3L2, KLC2, GTSE1-DT,
BEX3, RWDD4, RHPN1, HOMEZ, BAG3, DHX35, RPUSD4, KICS2, GRP, MBD2, HVCN1, PGBD2, NDUFAF4, GLTPD2, INAFM1, MIR4648, OSMR, PHLPP1, PHTF1, GPR19, IMP4, CAVIN1, ARHGAP8, CPLX1, ATPAF2,
BARD1, MCRIP2, CD276, MYO18B, RAD51C, RASGEF1B, ATG4D, NCDN, EPS15L1, MSANTD3, HMBOX1, IFIH1, BTBD9, MGAT4B, PCMTD1, INSM1, CYB5R2, ARHGEF40, MMACHC, COXFA4L2, PCGF2, GNB2, RELN, RCN3, MBD6,
AKAP7, LOC286238, PROS1, ELK1, AXIN1, FCHSD2, PNRC1, RNF220, RNF6, PCDHB1, CLN5, KAT6A, DALRD3, PPP2R3C, HTR7, CMAHP, DNM2, SHISA7, PTPRJ, NOL8, MMP24, NCOA2, POLR3H, NUDT16L1, CRCP,
ARMCX3, HAR1B, HNRNPK, NFATC1, BCL2L11, CCDC106, LONP2, MIR483, GPSM2, EVA1C, LGR5, HCFC1, ASPSCR1, KCTD11, GLTP, NUCB1, MOAP1, ADAMTSL3, QPRT, SMIM26, PSMA7, EEF1AKMT3, CNNM2, AFDN-DT, MCCC1,
PPP1R14C, C1GALT1, ILDR2, PDE10A, MCRS1, PPM1K, AUNIP, DTWD2, SHC1, ENTHD1, ARFGAP1, PUS7L, RITA1, NRCAM, RCAN3, CDK2AP1, GPBP1L1, RBM7, MYF6, POLE, CARINH, BLM, MIOS, KLHL24, MIR378D2,
DNM1P35, ARL6IP5, DENND10, LIPT1, PAK3, OGT, LOC642846, LOC100379224, GPR61, CKAP5, SECTM1, MIR3678, PSENEN, KCNB1, MIR4732, CYP1A1, KCNN4, PSMD13, GEM, MAZ, DEFB132, SIM2, RPS28, LOC440461, RNF103-CHMP3,
EHHADH, IL17C, ECHDC3, PSMG4, ATP9B, FZD1, FANCD2, ARHGDIG, GSTA4, BMF, DYNLT3, WASHC3, KIRREL3, IFNAR1, ENTPD8, MMRN2, MIR20B, RALA, NSDHL, B4GALNT3, JUP, RRM2B, MSH2, AKR1E2, MCC,
ZBED8L, BARHL2, PC, LRPPRC, IFT88, GTF3C6, PRPF38A, IRX1, LOC100499489, DOCK5, GZF1, RAB11FIP1, FIMP1, DOHH, LOC388553, GINS1, ASCL1, DCTN4, AASS, ARL5A, HYI, FRS2, ABCC13, RPSA2, PGS1,
METAP1D, NUBP2, PTGIR, C9orf40, RBFOX2, BSDC1, GCFC2, SGSM2, MYBPC2, CCRL2, PLK1, REST, ALCAM, ARFIP1, MCM2, IFI27L1, PRMT8, FAM120A2P, DCTN1, AZU1, CDPF1, RFX6, DOCK8-AS1, ADORA2B, ARMCX5-GPRASP2,
TMEM131L, C9orf72, REPS2, PAIP1, RABEP2, REEP2, RASEF, CEBPA, CHCT1, NSFL1C, ITSN2, NKAPP1, PHF1, TASOR2, NDUFAF7, ANKZF1, PHF21B, LRRC34, MBLAC1, FAM131A, PSD, CELF5, C1orf56, ATOSB, HIC1,
CRTAP, NUAK1, KIF12, BCL3, RSF1, CNIH2, CHPF, EFEMP1, OSTC, KMT2D, ZNF22-AS1, LTV1, PPIA, LOC100240735, GATB, PIGB, NHLRC3, MDFIC, GPER1, KLK13, KCNT1, AGPAT4, DPM3, LINC00471, DEFB124,
RNGTT, MLXIP, SCARF2, PDCD4, HECTD3, ISCA1, CNMD, B3GALNT2, DLGAP1, CA6, FBXW7, SERF2-C15ORF63, APOL2, CENPB, POLRMT, RAVER1, MBOAT1, GATA6, ALDH1A3, NPEPPS, RETREG3, PCBP1-AS1, MOCS2, PIM2, HSPD1,
LYPLA1, NFKBID, DNALI1, ELP4, KANSL2, FECH, POLM, GRIK4, PHF24, BCL2L1, RHBDL3, ITGB4, LRATD2, HMX3, COTL1, DLEU1, GAR1, CLPP, C3orf18, DHX57, RPS14, LUC7L, POU3F2, INPP4A, AMIGO3,
MYO9A, POLR3C, HAND2, HHIPL1, CABP1, NUDT11, PVT1, ZNG1E, AGTR1, BMP7, KCMF1, POLR2B, CST6, VPS35L, PRTN3, RIPPLY3, NHLRC1, MSRB2, GPR68, GNB1, CTDP1, C22orf46P, EIF5A2, LMCD1, FERD3L,
MYL9, HNRNPH3, INPPL1, LRRC14, SEZ6L2, KDM1A, MED14, BDNF-AS, SEMA6A, NTHL1, C14orf132, HOTAIRM1, PRPF38B, BPTF, MIR3684, MIR675, LONP1, LOC285484, GHITM, APEH, NDUFV2, PLEKHG1, IFT46, SEC23A, IGF2BP3,
DPEP3, MYADM, CAAP1, FHIP1B, BTG3, CSPG5, ABCC3, COMT, EPB41L2, FAM178B, RADX, S100A11, KCNQ1OT1, CXorf38, RHOT2, CNKSR3, MIB1, ANXA6, PCSK6, RFX1, HSF4, ETFB, PLEKHH3, NRP1, MIR1915,
MSL3B, POLR3K, RACGAP1, SIKE1, LIN52, NGDN, CHURC1, RPS15, RAB11FIP5, CASTOR3P, MAVS, PRMT7, CPXM2, RAPGEF1, PARP2, PGAM1, LIMD1, ANKRD20A3P, PPDPF, RIOK1, PALMD, SERAC1, PTPN4, LPGAT1, HIP1R,
FLOT2, PUDP, PLXNC1, CEP164, DDX12P, SCFD1, DNAL1, RDH13, RIF1, AMZ2, C6orf132, JCAD, HNRNPM, LY75, PIERCE1, IDH2, MGA, C1orf226, INTS6, FKBP2, ERLIN2, COMMD10, OAT, CPNE2, GSC,
EMC4, RXFP4, HECTD1, PARK7, ECH1, SCML2, BTG2, AURKAIP1, MTM1, LDAH, DPYSL2, FBXO11, EMC6, PPP1R16B, BAX, MIR34B, HRH3, IDS, LONRF1, SFXN2, CCDC59, SERPINA3, DERL2, AP2B1, MEI1,
KLF10, DANCR, LOC645513, ARF4, MORN2, COL6A1, MYOCD, CD151, RTL8A, LSM7, BORA, SANBR, PSMA1, DPY19L1, DSCC1, MIR20A, PCP4L1, SDC4, SEC22B, ATP5F1A, PPP1R14A, LSM11, C1orf174, PLPBP, PLAA

Link: http://www.ncbi.nlm.nih.gov/gene/1876
